GO term: negative regulation of protein localization to endosome
Species: Canis lupus familiaris
Database: Gene Ontology annotations
Description: Any process that stops, prevents or reduces the frequency, rate or extent of protein localization to endosome.
Identifier: GO:1905667
Synonyms: down regulation of protein localisation in endosome; down regulation of protein localization in endosome; down regulation of protein localization to endosome; down-regulation of protein localisation in endosome; down-regulation of protein localization in endosome; down-regulation of protein localization to endosome
Parent terms: is a negative regulation of protein localization; is a regulation of protein localization to endosome
Regulates: negatively regulates protein localization to endosome
Aspect: biological process
Evidence codes: IEA electronic annotation

Genes annotated directly (1):
- ANKRD13A (ankyrin repeat domain 13A): involved in, IEA
